Organism: Homo sapiens
Source: Harmonizome dataset PFOCR Pathway Figure Associations 2024
Set type: pathway
Association: protein-pathway associations extracted from figures in published literature
Measurement: association by literature curation

Genes (7):
C2 GLA MLKL RIPK1 RIPK3 TRADD TRAF2

Gene list: PMC10384840__F9
Natural Flavonoids Quercetin and Kaempferol Targeting G2/M Cell Cycle-Related Genes and Synergize with Smac Mimetic LCL-161 to Induce Necroptosis in Cholangiocarcinoma Cells (Pathway Figure Optical Character Recognition, )
Study: PMC10384840
Link: https://pfocr.wikipathways.org/figures/PMC10384840__F9.html
